GO Cellular Component Annotations 2023
Organism: Homo sapiens
Source: Harmonizome
curated annotations of genes with cellular components

## filtration diaphragm
A specialized cell-cell junction found between the cells of the excretory system, which provides a barrier for filtration of blood or hemolymph. (Gene Ontology, GO_0036056)
Genes: IQGAP1, MAGI2, NPHS1, NPHS2, PODXL

## clathrin-sculpted glutamate transport vesicle
A clathrin-sculpted lipid bilayer membrane-enclosed vesicle after clathrin release and containing glutamate. (Gene Ontology, GO_0060199)
Genes: RAB3A, SLC17A7, SYT1, VAMP2

## tricellular tight junction
Genes: ILDR1, LSR, MARVELD2, SIPA1L3

## Gtr1-Gtr2 GTPase complex
A heterodimer GTPase complex. In S. cerevisiae, this complex contains Gtr1p and Gtr2p proteins. (Gene Ontology, GO_1990131)
Genes: RRAGA, RRAGB, RRAGC, RRAGD

## extrinsic component of synaptic vesicle membrane
Genes: DOC2A, RPH3A

## DAPK1-calmodulin complex
Genes: DAPK1

## interleukin-23 receptor complex
A protein complex that binds interleukin-23. The complex comprises two subunits, including the same beta subunit found in the interleukin-12 receptor. (Gene Ontology, GO_0072536)
Genes: IL12RB1, IL23R, JAK2, TYK2

## TORC1 complex
A protein complex that contains at least TOR (target of rapamycin) and Raptor (regulatory-associated protein of TOR), or orthologs of, in complex with other signaling components. Mediates the phosphorylation and activation of S6K. In Saccharomyces, the complex contains Kog1p, Lst8p, Tco89p, and either Tor1p or Tor2p. (Gene Ontology, GO_0031931)
Genes: MLST8, MTOR, RPTOR, TELO2, TTI1

## nuclear microtubule
Any microtubule in the nucleus of a cell. (Gene Ontology, GO_0005880)
Genes: HAUS8

## succinate-CoA ligase complex (GDP-forming)
A heterodimeric enzyme complex, usually composed of an alpha and beta chain. Functions in the TCA cycle, hydrolyzing succinyl-CoA into succinate and CoA, thereby forming GTP. (Gene Ontology, GO_0045244)
Genes: SUCLG1, SUCLG2

## syntrophin complex
A protein complex that includes alpha-, beta1-, beta2-syntrophins and syntrophin-like proteins; the syntrophin complex binds to the second half of the carboxy-terminal domain of dystrophin; also associates with neuronal nitric oxide synthase. (Gene Ontology, GO_0016013)
Genes: DMD, SNTA1, SNTG1, SNTG2

## zonula adherens
A cell-cell adherens junction which forms a continuous belt near the apex of epithelial cells. (Gene Ontology, GO_0005915)
Genes: CAMSAP3, JUP, KIFC3, NECTIN2, PLEKHA7, SORBS1

## Wnt-Frizzled-LRP5/6 complex
Genes: LRP5, LRP6, WNT3A

## perinucleolar chromocenter
A chromocenter adjacent to the nucleolus. (Gene Ontology, GO_0010370)
Genes: TINF2

## hippocampal mossy fiber
Genes: MAP1B, SLC4A8

## oncostatin-M receptor complex
A heterodimeric receptor for the cytokine oncostatin-M (OSM). In humans the receptor complex is made up of the gene products gp130 and OSMR-beta. (Gene Ontology, GO_0005900)
Genes: IL6ST, OSMR

## cellularization cleavage furrow
Genes: KLHDC8B

## amino acid transport complex
Genes: SLC3A2, SLC7A5

## CHOP-ATF4 complex
Genes: ATF4, DDIT3

## 7SK snRNP
Genes: HEXIM1, LARP7, MEPCE

## parallel fiber
A parallel fiber results from the bifurcation of a cerebellar granule cell axon in the molecular layer into two diametrically opposed branches, that are oriented parallel to the long axis of the folium. (Gene Ontology, GO_1990032)
Genes: ATP2B3, DAB2IP

## calyx of Held
The terminal specialization of a calyciferous axon which forms large synapses in the mammalian auditory central nervous system. (Gene Ontology, GO_0044305)
Genes: TPRG1L

## tRNA (m1A) methyltransferase complex
A protein complex involved in the catalysis of the formation of the modified nucleotide 1-methyladenosine (m1A) in tRNA. In yeast, it is a heterotetramer of two subunits, Gcd10p and Gcd14p, while in bacteria and archaea it is a homotetramer. (Gene Ontology, GO_0031515)
Genes: TRMT6, TRMT61A, TRMT61B

## germinal vesicle
The enlarged, fluid filled nucleus of a primary oocyte, the development of which is suspended in prophase I of the first meiotic division between embryohood and sexual maturity. (Gene Ontology, GO_0042585)
Genes: STPG4

## photoreceptor cell cilium
Genes: ATP1A4, PEX6, USH1G

## Golgi-associated vesicle lumen
Genes: BACE1

## Bcl3/NF-kappaB2 complex
A protein complex containing one Bcl protein and one or more copies of NF-kappaB2; formation of complexes of different stoichiometry depends on the Bcl3:NF-kappaB2 ratio, and allow Bcl3 to exert different regulatory effects on NF-kappaB2-dependent transcription. (Gene Ontology, GO_0033257)
Genes: BCL3, NFKB2

## omegasome membrane
Genes: ATG14, EMC6, ULK1, ZFYVE1

## apical distal dendrite
Genes: MAP2

## G protein-coupled GABA receptor complex
Genes: GABBR1, GABBR2

